Organism: Homo sapiens
Source: ChEA3 tissue library, endocrine glands
Content: genes co-expressed with the factor in samples of this tissue

Co-expressed genes (299):
CDK13, PHF3, POLI, RP11-9J18.1, LRRC2, TEX9, STK33, MYO9A, CHD6, ARID1B, N4BP2, HFM1, PCM1, SYNE2, DOCK1, CRYBG3, DNAH6, CREB3L2, ZNF607, UTRN, RALGAPA2, PTPN13, CPLANE1, PATJ, VPS13D,
ZNF471, ATP9B, DNAH7, HECTD4, ZNF84, SETX, AKAP13, MAGI1, USP54, MYO5C, LRBA, GLG1, SASH1, NMNAT1P1, MTR, LRP2, ALMS1, TRMT9B, ZNF772, ARHGAP31, NFX1, ZC3H14, GRIP1, CTD-2553L13.7, CHD7,
RP11-320P11.1, NR3C2, BCL2, MLLT10, SPTLC3, TSGA10, ERCC6, MDN1, ELMO1, BLTP1, FBXO15, SPEN, ZNF736, AC124312.1, SSR1P1, KIAA0825, DDX60, ERVW-1, ZNF676, NCOR1, PFKFB2, CFLAR, ZNF236, TEX47, KIAA1671,
FOCAD, ZXDC, RP11-317B17.4, CEP70, NSD1, VSIG10, KDM4C, LRIG3, FAT4, ITSN2, FRAS1, GOLGB1, PLEKHH1, CEP128, PTPRM, WDR72, ZNF439, RP11-73E6.2, RNF144B, AFDN, CELSR2, CDON, PLXNA2, PTCH1, BMPR1A,
FER, RP11-528A10.2, SORT1, MINDY4, RP11-106E7.1, RAPH1, ZNF621, GRHL2, RANBP2, RAPGEF2, ANKHD1, SENP6, CUBN, PCDHGA9, GAPDHP39, PTPRJ, SNED1, MSH3, ITGA9, AFF1, ANKAR, HERC1, CTNND1, RYR2, BBS9,
ZNF354B, SCUBE3, SYTL3, CFAP69, NEBL, PAIP2B, PTPN21, ZNF318, RABGAP1, DMXL1, HYDIN, MAGI3, USP40, ZFYVE9, SPG11, RP11-73M18.11, RPL17P17, KMT2C, LRP1B, DOP1A, ULK4, DDX10P1, RP11-124L9.2, PRDM11, RP3-388M5.8,
DNM1P47, EPB41L5, BIRC6, FGD6, NTRK2, NOPCHAP1, N4BP2L2, CAPN7, AP3B1, S100PBP, LCLAT1, PPFIBP1, CFAP43, AC104058.1, SLC20A2, STXBP5L, ATP13A4, KDM1B, ASAP2, AAK1, AP000769.1, RP11-848G14.5, PDE1A, CYP51A1P3, CTAGE8,
IGSF9B, CEP192, APBB2, ARAP2, OCLN, RGR, EPHA3, PRTG, REV1, ZFP62, EFCAB6, ZNF91, BPTF, CCDC148, BMP2KL, SLC44A1, PPFIBP2, GTF2IRD2B, RP11-98J23.1, ATXN1, FGFR2, ITPR1, USP34, THADA, ZNF626,
CLASP1, TULP4, YEATS2, TRRAP, TNRC6B, PHYKPL, SMAD2, DOCK3, PRDM16, YPEL1, CEP63, RP11-1264N5.1, MACF1, MKRN5P, RP11-403I13.10, SETD3, ZNF804B, SORL1, CLN5, SHPRH, MON2, MORN1, SLC4A4, ZNF559-ZNF177, STOX2,
VPS13A, PBRM1, AMZ2P2, UBR2, ASB9P1, ALPK1, NEK11, ALDH7A1P1, ADGRA3, RP11-114N19.5, TOGARAM1, CCDC122, WDR19, LURAP1, CPEB3, RBMS2, HECTD1, BAZ2B, CTD-2192J16.20, PKHD1L1, DOCK5, FSIP2, B4GALNT2, NEMF, SETBP1,
SLA, GPRASP3P1, RP1-3E10.2, ACOT11, IFT172, MYCBP2, CYBRD1, RP11-220I1.4, ZNF721, ZNF507, HTR1DP1, SLC2A3P2, COL4A3, LRP8, SPECC1L, FBXL2, PREX2, ACAP2, SECISBP2, NKTR, PDE7A, HINT2P1, SNTB2, ATXN3, SLC24A1,
OSBPL5, NFIA, LRIG1, NF1, RP11-95J11.1, NT5C2, SIK3, SIN3A, TSHR, TENM4, ZNF33B, GTF3C1, CGNL1, HERC2, CHD4, TNRC18, CTAGE4, RP11-482L11.1, RP11-162G10.1, CCNL2P1, SLC2A3P4, ZNF678, AHCYL2, RELCH

Transcription factor: ZNF250 (zinc finger protein 250)
